Organism: Caenorhabditis elegans
Source: WormEnrichr library GO Biological Process AutoRIF
Set type: genes linked to the term through PubMed papers that mention both

Genes (37):
act-2, age-1, alfa-1, algn-7, atfs-1, bus-4, ced-4, daf-16, daf-2, dpy-19, fbl-1, fdgt-1, fut-1, fut-6, fut-8, gale-1, galt-1, gfat-1, gsk-3, hex-4, idhg-1, K07C5.2, let-2, let-653, mig-17,
mig-18, nduf-7, oga-1, ogt-1, osm-8, ptc-1, ptc-2, ribo-1, scav-3, skn-1, stt-3, vha-19

Set: protein glycosylation (GO:0006486)
